negative regulation of androgen receptor signaling pathway (GO:0060766)
Mus musculus, miEAA, GO Annotations indirect mature

microRNAs (70):
mmu-miR-128-3p, mmu-miR-466d-5p, mmu-miR-742-3p, mmu-miR-362-3p, mmu-miR-1264-3p, mmu-miR-5101, mmu-miR-199a-5p, mmu-miR-181d-5p, mmu-miR-669b-5p, mmu-miR-129-5p, mmu-miR-223-3p, mmu-miR-3090-5p, mmu-miR-329-3p, mmu-miR-369-3p, mmu-miR-146b-5p, mmu-miR-133a-3p, mmu-miR-9-5p, mmu-miR-181c-5p, mmu-miR-34a-5p, mmu-miR-3065-5p, mmu-miR-377-3p, mmu-miR-124-3p, mmu-miR-1a-3p, mmu-miR-217-5p, mmu-miR-15a-5p,
mmu-miR-181b-5p, mmu-miR-503-5p, mmu-miR-34b-5p, mmu-miR-466p-3p, mmu-miR-22-3p, mmu-miR-344d-3p, mmu-miR-195a-5p, mmu-miR-181a-5p, mmu-miR-17-5p, mmu-miR-29a-3p, mmu-miR-543-3p, mmu-miR-20a-5p, mmu-miR-3076-5p, mmu-miR-346-3p, mmu-miR-362-5p, mmu-miR-1897-5p, mmu-miR-669m-3p, mmu-miR-29b-3p, mmu-miR-344e-3p, mmu-miR-425-5p, mmu-miR-466n-3p, mmu-miR-340-5p, mmu-miR-466k, mmu-miR-466l-5p, mmu-miR-7b-5p,
mmu-miR-136-5p, mmu-miR-374b-5p, mmu-miR-200a-3p, mmu-miR-466f-3p, mmu-miR-466i-5p, mmu-miR-410-3p, mmu-miR-467f, mmu-miR-466c-3p, mmu-miR-342-3p, mmu-miR-466b-3p, mmu-miR-335-3p, mmu-miR-138-5p, mmu-miR-493-3p, mmu-let-7b-5p, mmu-miR-494-3p, mmu-miR-466i-3p, mmu-miR-324-3p, mmu-miR-692, mmu-miR-18a-5p, mmu-miR-204-5p
